REACTOME_SLC_MEDIATED_BILE_ACID_TRANSPORT
Mus musculus, MSigDB 2026.2.Mm, Reactome pathways

SLC-mediated bile acid transport

Exact source: R-MMU-9958517

Members (7):
Slc10a6 Slc44a1 Slc44a2 Slc44a3 Slc44a4 Slc44a5 Slc5a7
